Gene set: Oxibendazole CTD 00000598
Species: Homo sapiens
Database: Enrichr library DSigDB
Set type: genes related to a drug: targets, kinase assay hits, perturbation signatures and literature links
Resource: http://tanlab.ucdenver.edu/DSigDB/DSigDBv1.0/

Genes (12):
APP AR CXCL8 GMNN GSTP1 JAK2 NFE2L2 NR1H4 STK33 TDP1 TNF VDR
